# carboxypeptidase N deficiency

Organism: Danio rerio
Source: Alliance of Genome Resources disease annotations
Evidence codes: IEA electronic annotation

A plasma protein metabolism disease characterized by low levels of carboxypeptidase N in the serum that may result in episodic angioedema, chronic urticaria, asthma and/or allergic hypersensitivity that has material basis in homozygous or compound heterozygous mutation in the CPN1 gene on chromosome 10q24.2.

Associated genes (1):
- cpn1 (carboxypeptidase N subunit 1): implicated via orthology, IEA based on CPN1 (Hsa)

Identifier: DOID:0111583
Synonyms: anaphylotoxin inactivator deficiency; CPND; deficiency of carboxypeptidase B
Parent terms: is a autosomal recessive disease; is a plasma protein metabolism disease; is a amino acid metabolic disorder
